# Increased Granulocyte Number MP:0000322

Organism: Mus musculus
Source: Enrichr library MGI Mammalian Phenotype Level 4 2024
Set type: genes associated with a phenotype
Resource: http://www.informatics.jax.org/

Genes (80):
Flt3, Gmds, Ptpn6, Plcd1, Rigi, Cxcl5, Nqo2, Pitx3, Spns2, Ier3, Il10, Zfpm1, Itgb2, Bcl2l11, Tent5a, Diaph1, Cog6, Fes, Ociad1, Csf1, THUMPD3-AS1, G6pc3, Tcirg1, Il2rb, Zfp36,
Mefv, Sik3, Jak2, Rag1, Csf1r, Sgpl1, Relb, Ctnnb1, Nfkbia, Cxcr2, Npm1, Prkdc, Rasal3, Sipa1, Ifng, Runx1, Nlrp3, Dcc, Pdgfc, Dido1, Nras, Foxn1, Tnfrsf11a, Thop1, Esr2,
Mxd1, Jam3, Bach2, Traf2, Tnfaip3, Asah1, Pole4, Twsg1, Rag2, Gnai2, ADGRE2, Rbp1, Runx2, Nfkb2, Crebbp, Sirt7, Sh2b3, Spi1, Mysm1, Dusp1, Fut4, Irf8, Cyp19a1, Pik3c2a, Mir223,
Tnip1, Serpine1, Psmb10, Mrc1, Ifih1
